Organism: Homo sapiens
Source: Human Protein Atlas

Genes (20):
- UNC5C (unc-5 netrin receptor C)
- MAPT (microtubule associated protein tau)
- MT-ND2 (mitochondrially encoded NADH dehydrogenase 2)
- DBN1 (drebrin 1)
- ABCA7 (ATP binding cassette subfamily A member 7)
- CTSD (cathepsin D)
- APOE (apolipoprotein E)
- TM2D3 (TM2 domain containing 3)
- TREM2 (triggering receptor expressed on myeloid cells 2)
- APP (amyloid beta precursor protein)
- GSK3B (glycogen synthase kinase 3 beta)
- GSK3A (glycogen synthase kinase 3 alpha)
- RALGPS2 (Ral GEF with PH domain and SH3 binding motif 2)
- PSEN2 (presenilin 2)
- ADAM10 (ADAM metallopeptidase domain 10)
- MT-ND1 (mitochondrially encoded NADH dehydrogenase 1)
- SORL1 (sortilin related receptor 1)
- PPP5C (protein phosphatase 5 catalytic subunit)
- PSEN1 (presenilin 1)
- SNCA (synuclein alpha)

Gene class: Alzheimer disease
